Organism: Homo sapiens
Source: TFLink, small-scale evidence

Targets (6):
- CGA (glycoprotein hormones, alpha polypeptide): inferred by curator [TRRUST]; PMID 18379900, 29087512
- DKK1 (dickkopf Wnt signaling pathway inhibitor 1): inferred by curator [TRRUST]; PMID 29087512, 22455953
- DLK1 (delta like non-canonical Notch ligand 1): inferred by curator [TRRUST]; PMID 18201699, 29087512
- HEY1 (hes related family bHLH transcription factor with YRPW motif 1): inferred by curator [TRRUST]; PMID 18201699, 29087512
- NOTCH3 (notch receptor 3): inferred by curator [TRRUST]; PMID 18201699, 29087512
- ZHX2 (zinc fingers and homeoboxes 2): inferred by curator [TRRUST]; PMID 29087512, 22078940

Transcription factor: MSX1 (msh homeobox 1)
